# construction

Organism: Homo sapiens
Source: Harmonizome dataset GeneRIF Biological Term Annotations
Set type: biological term
Association: gene-biological term associations from literature-supported statements describing functions of genes
Measurement: association by literature curation

Genes (32):
ADCY7 BCL2L1 CACNA1G CD151 CREB1 EIF4E EIF4EBP1 EIF4EBP2 ELN EPAS1 FGF2 FOS GTF2IRD1 HIF1A HSP90B1 HTT IL12A IL12B KCNJ2 MCHR2 NEIL3 NFKB1 NKX3-1 POLG PRMT5
PRNP PTPRG PTPRZ1 SP1 TRAPPC9 UTS2 VIM
